# nicotinamide metabolic process

Organism: Caenorhabditis elegans
Source: Gene Ontology annotations
Aspect: biological process
Evidence codes: IBA biological aspect of ancestor; IDA direct assay

The chemical reactions and pathways involving nicotinamide, pyridine-3-carboxamide, the amide of nicotinic acid. It is a member of the B complex of vitamins and occurs widely in living organisms.

Genes annotated directly (2):
- pnc-1 (nicotinamidase): involved in, IDA PMID:19820182; IBA
- pnc-2 (nicotinamidase): involved in, IDA PMID:19820182; IBA

Identifier: GO:0006769
Synonyms: nicotinamide metabolism
Parent terms: is a alkaloid metabolic process; is a pyridine-containing compound metabolic process
